# PMC3766266-1476-4598-12-70-S2.xlsx-McArdleWilzén 24 Up-Gene ID

Organism: Homo sapiens
Source: Enrichr library Rummagene signatures
Set type: gene sets mined from supplementary tables of open-access papers
Resource: https://rummagene.com/

Labelled up (945):
ARPC1B, PDE4A, MSR1, UBL3, SERTAD2, SPHK1, ALDH6A1, S100B, GSTK1, RABEPK, DDR2, SLC35D2, ISCU, PID1, OLFML3, FZD7, MARCHF2, ADCYAP1, C2CD2, PLP1, AFF1, AAMDC, TBC1D15, ANXA7, EFR3A,
ARHGAP19, RARRES2, ITPR1, MBP, PTPRE, STON1, NMI, SNAP23, CX3CR1, PARN, PLEKHA4, RAB31, IFNGR2, TMED7-TICAM2, ALAD, TNS3, SEC62, GAS7, YBX3, SELP, MXRA8, SRPX2, RPS6KA3, USP25, DNPEP,
IL13RA1, SRPX, PXDC1, NEDD9, GULP1, USP8, GABARAPL1, FCGR2A, KCTD9, ERAP1, TNFAIP6, CLN5, LGALS3, TCEAL9, PRRG1, HADHB, TPCN1, ABLIM3, HBEGF, APBB2, RNF13, TGFBI, NFE2L2, FEZ2, TMEM126B,
SERPINI1, CTNNA1, FOLR2, AHNAK, GYG1, CRYBG3, SIK2, SPTBN1, TRIM38, PTGS1, MBNL2, ARHGEF10, BLOC1S1, CD74, FAM162A, CNP, APOL1, FNDC3B, CLEC7A, HSDL2, MFAP3L, F13A1, HS2ST1, FUT8, SNCA,
RARB, CALCA, ASPA, HLA-DMA, NENF, TNS2, LAMP2, NR3C1, ARL1, LDLR, ASPH, TGIF1, PPT1, DDR1, PLS3, PLSCR1, DDIT3, EPHA3, LIMCH1, SLC39A1, PMP22, EPB41L2, MATN2, HLA-DMB, FAM107A,
A2M, SAV1, CREB5, KANK2, FBLN2, SAT1, TMEM140, SP100, MIA, TCFL5, IL6ST, ABCA8, FCGR2C, CLU, GPR137B, ITM2B, LARGE1, STK3, TMED5, ABCA1, PDGFC, PIEZO1, FSTL3, LRRC17, DOCK9,
CYB5R2, PARP4, ATF6, CSF1, TJP2, TPD52L1, HGF, WNT5A, BCAR3, SNX1, IFITM2, PLAT, CLIC4, PIP4K2C, PIK3CB, APOL4, DUSP6, KCMF1, NRXN3, KLF3, NDUFAF3, TIGAR, SMARCA2, EVI5, BIRC3,
KANK1, ARCN1, CAVIN1, ID3, TMEM176B, SYPL1, TENT5A, ACP6, RASL12, DPY19L1, CAP1, AKR1C1, SMAD3, CSGALNACT2, TERF1, SNCG, VGLL3, ABCB1, CBR1, VWA8, SOX10, DAAM2, AVPI1, EFCAB14, MAN1A1,
PDGFRL, ARHGEF12, SEL1L, AP1S2, LAMA4, FYCO1, CRTAP, ITGB1BP1, CTDSPL, ITGA6, SQSTM1, IGF1, OSBPL1A, LST1, GSN, DUSP22, GLT8D1, STARD13, RXRG, ZNF106, QTMAN, PTEN, HMGCL, MEOX2, ANXA11,
LPAR6, PPARD, MFSD1, ACOT13, MBD2, CRYAB, ADAM23, PRNP, COLEC12, RHOG, CHL1, DMD, PTPN13, SPARC, STXBP3, ITPRID2, PER2, ANXA4, TRIP10, ARL5A, AKAP13, MAN2A1, TIMP3, AKR1C4, BACH1,
CALCOCO2, DHRS7, COL9A3, BDKRB2, GCLM, ST6GALNAC5, FBXO2, AKR1C3, TMEM168, ERLIN2, NACC2, ADI1, TGOLN2, BACE2, CAPN2, EFEMP2, RAB29, CFHR2, CAVIN3, ANXA3, PLPP3, SCD, TACC1, TMEM50B, PLP2,
PDZD2, C5AR1, DPY19L4, MAP4, IQGAP1, BCL2L2, SH3BGRL, PDZRN3, ARHGAP12, CRYL1, NAGA, HSPB2, CEBPD, GPM6B, RAB9A, MOB1A, PMP2, CD59, DEPTOR, HEY1, NR2F2, MOCS2, APOL3, TNXA, ITGA7,
RHBDF1, PHF11, WLS, EPB41L4B, BLVRB, KIF1C, FABP7, ERBIN, RMDN1, GRAMD2B, CTSC, ADGRA2, GAREM1, PLSCR3, EMC2, SYNPO, TNS1, TMED7, CD302, PPP1R12B, PRKD1, ARID5B, IL15, MRPS28, PDGFB,
PDLIM4, GOLPH3L, PAQR6, CCR1, ECM2, ASTN2, NEDD4, GATAD2A, NLGN1, APLP2, ITGB4, SORBS1, GBP3, PPT2, STK10, FBXL4, MDFIC, ZEB2, RAB21, TRIOBP, FGFR1, BAG3, SPACDR, SPR, ACVR1,
NAP1L2, RB1, OSR2, DENND2B, TOGARAM1, C3AR1, CHPT1, MAN2A2, SBSPON, FAHD2A, APP, SFRP5, CDH19, FAS, SYNGR1, HHAT, TNFRSF1A, TOB1, ARHGAP5, NDRG1, CYB5R1, QKI, RAB11FIP5, PBXIP1, BAMBI,
AIF1, SNX3, FST, BCHE, NPC2, TAB2, TCIM, FAM13A, SGCE, TNFRSF10D, FCER1A, FRMD4B, MCAM, KAT2B, POPDC3, MAP3K11, LAMB2, DCAF6, GATM, ITPR2, IGFBP4, PCSK1, IQGAP2, SCCPDH, S100A6,
TMEM158, SH3BP5, CFI, DEGS1, PLCB1, VAMP5, NEFH, NRN1, CTNNAL1, COA4, MOXD1, F3, NDRG2, ARHGAP15, KCNAB1, RNF103, SOWAHC, BLNK, ZMAT3, CAST, BHMT2, EMP2, PHGDH, RBPMS, SDCBP,
RAB13, LRIG1, UTS2, KCTD12, DHRS3, CRLF1, NGFR, KIF13B, GPC3, FBN2, EHD4, CREM, NR2F1, PFKFB3, COPS7A, PON2, KRCC1, SHFL, CADM3, VAPA, TBC1D8, FZD1, DPYD, CAPNS1, GALK2,
COPZ2, GLI3, DAG1, MSN, METRN, ALDH1A3, FOSL2, APOL2, SCP2, KDSR, RAP1A, STOM, PRKD3, RDX, APOD, TLE2, BNC2, RHOC, CHCHD7, PAMR1, SSPN, DUSP4, LEPR, CAPN6, CLCC1,
RAI14, NHERF1, WWTR1, EHD2, CALHM2, CRIM1, AQP1, ITGA2, MORC4, IDH3A, SYDE1, SH3BGR, EVC, MEGF9, TGFB1I1, AHR, FKBP10, UFL1, SPTSSA, EDNRB, SMOX, MEF2D, KLHL26, NIBAN1, CNN3,
SELENOP, SAMHD1, AHCYL1, ABCD3, TFAP2A, PTX3, CDH1, MICALL2, ID2, FAM111A, SEMA3C, LPP, NID1, SERINC3, DAP, TMEM109, CCDC28A, INSIG1, PRELP, JADE2, SERPINB1, ITIH5, COPB2, DYNLT3, ANK3,
ANXA2, MID1, CNPY2, COBL, BPGM, TRIP6, DNASE1L1, NID2, DKK3, CAPN3, SPATA20, PDE8B, CD99, PCSK5, ITGAM, CTSO, WIPI1, EGR2, VLDLR, ERBB2, LPL, ELK3, OGN, TM6SF1, ABCG2,
CD63, THBS4, GRB14, PDP1, NRXN1, ITPKB, OMD, NQO1, MPC1, RAB38, ARHGEF26, RRAS, NCSTN, STON1-GTF2A1L, CD2AP, CSRP1, UXS1, ECHDC2, KCNS3, FLNB, TMEM123, FMO3, WFDC1, MYOT, P2RY14,
CYBRD1, TCF7L1, TSC22D2, RCAN1, TMED10, AMOTL2, RGL1, VIP, LTBP4, PLAAT3, SERPINF1, BIRC2, SLC15A3, COL14A1, XPOT, COMMD8, CD81, FEZ1, LAMB1, CFH, NDP, CASP5, BTG1, AKR1C2, ATP6V0E1,
HEPH, TMEM248, CD9, SPART, FXYD1, SERPINB6, FCGR2B, MET, COQ10B, CASKIN2, MT2A, FA2H, ANXA5, CGA, PLLP, ITSN1, HOXB7, TRPS1, CORO2B, FEM1C, HTATIP2, PLPBP, AKTIP, FOXD1, PLOD3,
GPC4, TMBIM1, TSPAN8, CTNNB1, TULP3, CXCL12, SLK, TRAM2, LPAR1, PLEKHB1, ORAI3, PLK2, RHOQ, ITGAV, GNG12, HSPA12A, RAB32, PTPRZ1, SEMA3G, EIF2AK3, CHMP2B, JAM2, KXD1, PDE4D, ETV1,
LRP10, PTN, PPFIBP2, MYOF, STAT6, OPN3, IFITM3, TPP1, PRR13, RHOB, CYFIP1, HEXB, TSLIG3A, RNF130, ERP44, HIF1A, ATP1A2, JRKL, CMPK1, TMEM135, ZFP36L1, TGFBR3, DISC1, REEP5, NAB2,
RNASE1, WWP1, PLCE1, PER1, C1RL, PHF10, TBC1D9B, TJP1, PIGK, PYGL, PKD2, LIMA1, SDC4, CFHR1, GBP1, SLC2A10, NDEL1, CASP4, RAB20, KCNMB4, PER3, CPQ, PKP4, MCFD2, NR1D2,
ADCY3, SERPINA3, CCPG1, EPS8, NEU1, ANO10, ST3GAL6, MNDA, ALDH9A1, ERLIN1, ANXA2P2, MPZ, ACOT9, FAHD2B, COMT, PPP2R5A, TAX1BP3, FGL2, ATP1B2, TMBIM4, DNMBP, TRIM8, ZMYM6, NRIP1, WARS1,
PTCH1, RREB1, CREBL2, NR4A2, SLC2A5, MEF2C, PLA2G4A, PLEKHF2, FERMT2, MANSC1, DMXL1, CFLAR, TLR2, LGALS1, PKNOX2, ITPK1, ELAVL1, SOX13, RELN, MTR, LHFPL6, CRISPLD2, ABCA6, RABGAP1L, ATP10D,
TNFRSF10C, PAM, TMOD2, RTN4, NR3C2, MAN2B2, KIF16B, PROS1, SLCO1C1, LGI1, BDH2, AP3S1, NLGN4X, FGF1, ZNF536, OLFML2B, TFPI2, GLT8D2, SQOR, C1R, TMEM267, PXN, NEK7, HABP4, P4HA2,
C1S, ST6GALNAC2, ASL, PLXNB3, RALB, CAB39L, MBNL1, SUCLG2, LITAF, TMC6, MCUR1, TMEM184B, TSPO, EFS, ADD3, FMO2, CMTM6, SPATA6, ITGB8, IGFBP6, TNIP2, TMEM176A, REXO2, FGF2, SEMA5A,
FZD6, TOR1AIP1, VWA5A, ANGPTL7, ACAT1, PLSCR4, TGFBR2, TNFRSF10B, FOLR3, CTDSP1, ALDH1A1, GALNT10, METTL5, HMG20B, AOPEP, SGMS1, ENDOD1, ADAM9, NLGN4Y, DIMT1, MCTP1, PICALM, IGSF1, MAL, OSTM1,
LAMC1, ERBB3, ADAMTS8, MOSPD2, LUZP1, KTN1, MGST2, MT1X, GBE1, PALM2AKAP2, NOTCH2, GBP2, GABARAPL3, SC5D, MBOAT7, CYP1B1, AXL, ITPR3, MAMLD1, RIT1, NOTCH1, ARHGAP6, TOB2, GAS2L1, LMTK1,
OXR1, HEXIM1, SRGN, EHBP1, SNX7, NTRK2, FZD2, PLPP1, ANXA1, ADAM17, EPB41L3, FAM114A1, ATOSB, TGIF2, CIB1, GALNT2, RNASE4, TNXB, NQO2, WIPF1, SOX9, NCAM1, SDHD, S100A10, MTARC2,
CASP1, SCN7A, MAF, THYN1, SLC30A1, PIGP, NUDT3, EGR3, LMO2, SASH1, VCL, ADAM28, CCND2, ARHGEF6, EEIG1, EFHD1, IL1RAP, SEMA3B, PYHIN1, GPR183, TMEM47, ALDH3B1, SPRED2, FOXO1, FAM3C,
ETV5, SPRY2, VIM, HIGD1A, CTNND1, F8, RXRA, EGFR, OLFML2A, ADK, TFE3, SFRP4, ATRAID, LAMA2, NBN, MAPKAPK2, SRPRA, NCOR2, SPRY1, PNRC1, KLF9, RPS27L, RASSF2, NPC1, BHLHE41,
ZCCHC24, KLHL21, FBLN5, FDX1, AGA, MVP, CBX7, CHST3, PRSS23, PRPS2, KDELR3, TNFRSF10A, PTER, DOCK1, PSME1, TNFRSF12A, ADGRG6, GCA, GMFB, CREB3L2

Study: PMC3766266
